Organism: Danio rerio
Source: FishEnrichr library GO Biological Process 2018
Set type: genes annotated to a Gene Ontology biological process

Genes (21):
alkbh5 gle1 LOC100001363 LOC100538123 LOC101882892 LOC101885828 LOC103909472 LOC103911624 LOC108179151 LOC559538 nup107 nup85 nup88 si:dkey-17o15 si:dkeyp-97b10 thoc1 thoc2 thoc3 thoc5 thoc7 zgc:171310

Gene list: mRNA-containing ribonucleoprotein complex export from nucleus (GO:0071427)
